GO term: cation-transporting ATPase complex
Species: Canis lupus familiaris
Database: Gene Ontology annotations
Description: Protein complex that carries out the reaction: ATP + H2O + cation(out) = ADP + phosphate + cation(in).
Identifier: GO:0090533
Parent terms: is a ATPase dependent transmembrane transport complex
Child terms with annotated genes: sodium:potassium-exchanging ATPase complex (10); proton-transporting V-type ATPase complex (34); calcium ion-transporting ATPase complex (1)
Aspect: cellular component
Evidence codes: IEA electronic annotation

Genes annotated directly (3):
- CHP2 (calcineurin like EF-hand protein 2): part of, IEA
- SLC9A1 (solute carrier family 9 member A1): part of, IEA
- SLC9A3 (solute carrier family 9 member A3): part of, IEA

Further genes annotated to more specific terms (45):
- ATP6V1G1 (ATPase H+ transporting V1 subunit G1)
- ATP6V0E1 (ATPase H+ transporting V0 subunit e1)
- TCIRG1 (T cell immune regulator 1, ATPase H+ transporting V0 subunit a3)
- ATP6V0D1 (ATPase H+ transporting V0 subunit d1)
- A0A8I3PSX8
- FXYD2 (FXYD domain containing ion transport regulator 2)
- ATP1A2 (ATPase Na+/K+ transporting subunit alpha 2)
- ATP1A1 (ATPase Na+/K+ transporting subunit alpha 1)
- ATP6V1A (ATPase H+ transporting V1 subunit A)
- ATP6V1C1 (ATPase H+ transporting V1 subunit C1)
- ATP6V1E1 (ATPase H+ transporting V1 subunit E1)
- A0A8I3PF02
- ATP6AP1 (ATPase H+ transporting accessory protein 1)
- ATP6V1D (ATPase H+ transporting V1 subunit D)
- ATP1B3 (ATPase Na+/K+ transporting subunit beta 3)
- ATP6V1F (ATPase H+ transporting V1 subunit F)
- ATP6V0A4 (ATPase H+ transporting V0 subunit a4)
- PLN (phospholamban)
- ATP6V0B (ATPase H+ transporting V0 subunit b)
- ATP6V1B2 (ATPase H+ transporting V1 subunit B2)
- ATP6V1E2 (ATPase H+ transporting V1 subunit E2)
- ATP6V1B1 (ATPase H+ transporting V1 subunit B1)
- A0A8I3PBP9
- ATP6V0C (ATPase H+ transporting V0 subunit c)
- VMA22 (vacuolar ATPase assembly factor VMA22)
- VMA12 (vacuolar ATPase assembly factor VMA12)
- RNASEK (ribonuclease K)
- ATP6V1C2 (ATPase H+ transporting V1 subunit C2)
- ATP6AP2 (ATPase H+ transporting accessory protein 2)
- ATP6V1H (ATPase H+ transporting V1 subunit H)
- FXYD4 (FXYD domain containing ion transport regulator 4)
- ATP6V1G2 (ATPase H+ transporting V1 subunit G2)
- ATP1B1 (ATPase Na+/K+ transporting subunit beta 1)
- ATP4B (ATPase H+/K+ transporting subunit beta)
- ATP1B4 (ATPase Na+/K+ transporting family member beta 4)
- LOC102152234 (V-type proton ATPase subunit e 1-like)
- FXYD1 (FXYD domain containing ion transport regulator 1)
- A0A8I3NAN5
- ATP6V1G3 (ATPase H+ transporting V1 subunit G3)
- ATP6V0D2 (ATPase H+ transporting V0 subunit d2)
- ATP6AP1L (ATPase H+ transporting accessory protein 1 like)
- ATP6V0A2 (ATPase H+ transporting V0 subunit a2)
- ATP6V0A1 (ATPase H+ transporting V0 subunit a1)
- ATP1B2 (ATPase Na+/K+ transporting subunit beta 2)
- A0A8I3N6N7
